Organism: Homo sapiens
Source: Enrichr library PFOCR Pathways 2023
Set type: genes read from a pathway figure of a published paper
Resource: https://pfocr.wikipathways.org/

Genes (24):
CCL19, CCL19-PS1, CCL21, CCL21A, CCL21B, CCL21D, CD4, CLEC1B, CXCL13, CXCR4, CXCR5, GM10591, GM12407, GM13304, GM21104, GM2564, ICAM1, IL7, LTBR, MADCAM1, MFGE8, NFKB2, PDPN, VCAM1

Gene list: PMC5152733 F1
Study: PMC5152733
